Compound: NSC-664171
Species: Homo sapiens
Database: Probes & Drugs

Targets (15):
- TUBA1A (tubulin alpha 1a): biochemical pActivity 6.36
- TUBA1B (tubulin alpha 1b): biochemical pActivity 6.36
- TUBA1C (tubulin alpha 1c): biochemical pActivity 6.36
- TUBA3C (tubulin alpha 3c): biochemical pActivity 6.36
- TUBA3E (tubulin alpha 3e): biochemical pActivity 6.36
- TUBA4A (tubulin alpha 4a): biochemical pActivity 6.36
- TUBB (tubulin beta class I): biochemical pActivity 6.36
- TUBB1 (tubulin beta 1 class VI): biochemical pActivity 6.36
- TUBB2A (tubulin beta 2A class IIa): biochemical pActivity 6.36
- TUBB2B (tubulin beta 2B class IIb): biochemical pActivity 6.34
- TUBB3 (tubulin beta 3 class III): biochemical pActivity 6.36
- TUBB4A (tubulin beta 4A class IVa): biochemical pActivity 6.36
- TUBB4B (tubulin beta 4B class IVb): biochemical pActivity 6.36
- TUBB6 (tubulin beta 6 class V): biochemical pActivity 6.36
- TUBB8 (tubulin beta 8 class VIII): biochemical pActivity 6.36
